# regulation of mitochondrial mRNA stability

Organism: Drosophila melanogaster
Source: Gene Ontology annotations
Aspect: biological process
Evidence codes: IBA biological aspect of ancestor; IEA electronic annotation; ISS sequence or structural similarity

Any process that modulates the propensity of mitochondrial mRNA molecules to degradation. Includes processes that both stabilize and destabilize mitochondrial mRNAs.

Genes annotated directly (4):
- CG13850 (uncharacterized protein): involved in, IEA; ISS; IBA
- CG2124 (uncharacterized protein): involved in, IBA
- CG31643 (uncharacterized protein): involved in, IEA; ISS; IBA
- CG4619 (uncharacterized protein): involved in, IBA

Identifier: GO:0044528
Parent terms: is a regulation of mRNA stability
